Set: limb
Organism: Homo sapiens
Source: Harmonizome dataset GeneRIF Biological Term Annotations
Set type: biological term
Association: gene-biological term associations from literature-supported statements describing functions of genes
Measurement: association by literature curation
1. One of the projecting paired appendages (as wings) of an animal body used especially for movement and grasping but sometimes modified into sensory or sexual organs. 2. A leg or arm of a human being. (BRENDA Tissue and Enzyme Source Ontology, BTO_0001492)

Genes (126):
- TP53 (tumor protein p53)
- TNF (tumor necrosis factor)
- ESR1 (estrogen receptor 1)
- BTBD9 (BTB domain containing 9)
- FTH1 (ferritin heavy chain 1)
- RAB27A (RAB27A, member RAS oncogene family)
- APOB (apolipoprotein B)
- ANGPT1 (angiopoietin 1)
- TREM1 (triggering receptor expressed on myeloid cells 1)
- AQP4 (aquaporin 4)
- FOXO4 (forkhead box O4)
- MYOT (myotilin)
- F2 (coagulation factor II, thrombin)
- F5 (coagulation factor V)
- VEGFA (vascular endothelial growth factor A)
- FMN1 (formin 1)
- PSEN1 (presenilin 1)
- HOXD13 (homeobox D13)
- APOM (apolipoprotein M)
- EWSR1 (EWS RNA binding protein 1)
- PTGS2 (prostaglandin-endoperoxide synthase 2)
- DYSF (dysferlin)
- COL5A1 (collagen type V alpha 1 chain)
- TBX3 (T-box transcription factor 3)
- COMP (cartilage oligomeric matrix protein)
- MPZ (myelin protein zero)
- ANKH (ANKH inorganic pyrophosphate transport regulator)
- BHLHA9 (basic helix-loop-helix family member a9)
- CKAP4 (cytoskeleton associated protein 4)
- MIR16-1 (microRNA 16-1)
- DLX5 (distal-less homeobox 5)
- PLA2G6 (phospholipase A2 group VI)
- GAS6 (growth arrest specific 6)
- FGFR1 (fibroblast growth factor receptor 1)
- TRAPPC11 (trafficking protein particle complex subunit 11)
- HSPD1 (heat shock protein family D (Hsp60) member 1)
- BMP2 (bone morphogenetic protein 2)
- NOS3 (nitric oxide synthase 3)
- S100A1 (S100 calcium binding protein A1)
- PLPPR4 (phospholipid phosphatase related 4)
- CHSY1 (chondroitin sulfate synthase 1)
- LMBR1 (limb development membrane protein 1)
- FKRP (fukutin related protein)
- TNNT2 (troponin T2, cardiac type)
- EIF4A3 (eukaryotic translation initiation factor 4A3)
- TBX5 (T-box transcription factor 5)
- BCL2 (BCL2 apoptosis regulator)
- SYTL2 (synaptotagmin like 2)
- SNCA (synuclein alpha)
- FGF1 (fibroblast growth factor 1)
- AXL (AXL receptor tyrosine kinase)
- DLX6 (distal-less homeobox 6)
- FGFR3 (fibroblast growth factor receptor 3)
- SHOX (SHOX homeobox)
- APOA1 (apolipoprotein A1)
- SALL1 (spalt like transcription factor 1)
- CHUK (component of inhibitor of nuclear factor kappa B kinase complex)
- MT-ATP8 (mitochondrially encoded ATP synthase 8)
- CAPN3 (calpain 3)
- ANGPT2 (angiopoietin 2)
- ROR2 (ROR family WNT receptor 2)
- GREM1 (gremlin 1, DAN family BMP antagonist)
- FGF10 (fibroblast growth factor 10)
- EGF (epidermal growth factor)
- SEM1 (SEM1 26S proteasome subunit)
- ANO5 (anoctamin 5)
- HIF1A (hypoxia inducible factor 1 subunit alpha)
- MIR34A (microRNA 34a)
- CDH3 (cadherin 3)
- GLI3 (GLI family zinc finger 3)
- HMOX1 (heme oxygenase 1)
- EMD (emerin)
- ARX (aristaless related homeobox)
- NGFR (nerve growth factor receptor)
- MTM1 (myotubularin 1)
- SHH (sonic hedgehog signaling molecule)
- DNM2 (dynamin 2)
- VCP (valosin containing protein)
- SMOC1 (SPARC related modular calcium binding 1)
- JAK2 (Janus kinase 2)
- TP63 (tumor protein p63)
- SCN10A (sodium voltage-gated channel alpha subunit 10)
- HGF (hepatocyte growth factor)
- ZNF141 (zinc finger protein 141)
- KDR (kinase insert domain receptor)
- ESCO2 (establishment of sister chromatid cohesion N-acetyltransferase 2)
- PITX2 (paired like homeodomain 2)
- DES (desmin)
- AHSG (alpha 2-HS glycoprotein)
- ACTA1 (actin alpha 1, skeletal muscle)
- SLC12A1 (solute carrier family 12 member 1)
- FNBP4 (formin binding protein 4)
- SERPINE1 (serpin family E member 1)
- CAV3 (caveolin 3)
- RASA1 (RAS p21 protein activator 1)
- IGFBP3 (insulin like growth factor binding protein 3)
- FGFR2 (fibroblast growth factor receptor 2)
- CASR (calcium sensing receptor)
- C3 (complement C3)
- MTHFR (methylenetetrahydrofolate reductase)
- ITGAV (integrin subunit alpha V)
- SGCB (sarcoglycan beta)
- OPA3 (outer mitochondrial membrane lipid metabolism regulator OPA3)
- WNT7A (Wnt family member 7A)
- C5AR1 (complement C5a receptor 1)
- DSCAM (DS cell adhesion molecule)
- MUSK (muscle associated receptor tyrosine kinase)
- SOST (sclerostin)
- EPHA5 (EPH receptor A5)
- DAG1 (dystroglycan 1)
- GDF5 (growth differentiation factor 5)
- IGF1 (insulin like growth factor 1)
- BMP4 (bone morphogenetic protein 4)
- ARHGAP31 (Rho GTPase activating protein 31)
- TFAP2A (transcription factor AP-2 alpha)
- MT-ATP6 (mitochondrially encoded ATP synthase 6)
- EVC (EvC ciliary complex subunit 1)
- ERBB4 (erb-b2 receptor tyrosine kinase 4)
- IL6 (interleukin 6)
- SGCG (sarcoglycan gamma)
- LMNA (lamin A/C)
- HTR1B (5-hydroxytryptamine receptor 1B)
- HAND2 (heart and neural crest derivatives expressed 2)
- PITX1 (paired like homeodomain 1)
- NGF (nerve growth factor)
- TNNI3 (troponin I3, cardiac type)
